Organism: Mus musculus
Source: Gene Ontology annotations
Aspect: biological process
Evidence codes: IDA direct assay; IGI genetic interaction; IMP mutant phenotype

Genes annotated directly (8):
- Mos (Mos proto-oncogene, serine/threonine kinase): acts upstream of or within, IGI with Fbxo43 (regulates meiotic nuclear division) PMID:20724447
- Pde3a (phosphodiesterase 3A, cGMP inhibited): acts upstream of or within, IDA (regulates meiotic nuclear division) PMID:11420239
- Fbxo5 (F-box protein 5): acts upstream of or within, IDA (regulates meiotic nuclear division) PMID:17190794
- Fbxo43 (F-box protein 43): acts upstream of or within, IGI with Cdc20 (regulates meiotic nuclear division) PMID:16456547
- Fzr1 (fizzy and cell division cycle 20 related 1): acts upstream of or within, IDA (regulates meiotic nuclear division) PMID:17190794
- Gpr3 (G-protein coupled receptor 3): acts upstream of or within, IMP (regulates meiotic nuclear division) PMID:15591206
- Calr (calreticulin): acts upstream of or within, IDA (regulates meiotic nuclear division) PMID:15136153
- Cdc20 (cell division cycle 20): acts upstream of or within, IGI with Fbxo43 (regulates meiotic nuclear division) PMID:16456547

Further genes annotated to more specific terms (34):
- Camk2b (calcium/calmodulin-dependent protein kinase II, beta)
- Dazl (deleted in azoospermia-like)
- Dmrt1 (doublesex and mab-3 related transcription factor 1)
- Eif4g3 (eukaryotic translation initiation factor 4 gamma, 3)
- Gja1 (gap junction protein, alpha 1)
- Hormad1 (HORMA domain containing 1)
- Hormad2 (HORMA domain containing 2)
- Lif (leukemia inhibitory factor)
- Meiosin (meiosis initiator)
- Msx1 (msh homeobox 1)
- Msx2 (msh homeobox 2)
- Nanos2 (nanos C2HC-type zinc finger 2)
- Npm2 (nucleophosmin/nucleoplasmin 2)
- Npr2 (natriuretic peptide receptor 2)
- Obox4 (oocyte specific homeobox 4)
- Ooep (oocyte expressed protein)
- Osm (oncostatin M)
- Piwil2 (piwi-like RNA-mediated gene silencing 2)
- Plcb1 (phospholipase C, beta 1)
- Prdm9 (PR domain containing 9)
- Psma8 (proteasome subunit alpha 8)
- Rad1 (RAD1 checkpoint DNA exonuclease)
- Rad51ap1 (RAD51 associated protein 1)
- Redic1 (regulator of DNA class I crossover intermediates 1)
- Rps6ka2 (ribosomal protein S6 kinase A2)
- Sirt2 (sirtuin 2)
- Stra8 (stimulated by retinoic acid gene 8)
- Trip13 (thyroid hormone receptor interactor 13)
- Ube2b (ubiquitin-conjugating enzyme E2B)
- Wee2 (WEE1 homolog 2 (S. pombe))
- Wnt4 (WNT family member 4)
- Wnt5a (WNT family member 5A)
- Zfy2 (zinc finger protein 2, Y-linked)
- Zwint (ZW10 interactor)

GO term: regulation of meiotic nuclear division
Any process that modulates the frequency, rate or extent of meiotic nuclear division, the process in which the nucleus of a diploid cell divides twice forming four haploid cells, one or more of which usually function as gametes.
Identifier: GO:0040020
Parent terms: is a regulation of cell cycle process; is a regulation of meiotic cell cycle; is a regulation of nuclear division
Regulates: regulates meiotic nuclear division
Child terms with annotated genes: negative regulation of meiotic nuclear division (13); positive regulation of meiotic nuclear division (22); regulation of meiosis I (8)
